Organism: Rattus norvegicus
Source: Reactome, Enrichment Map gene sets
Note: members projected from human orthologs

Genes (183):
AABR07029195.1, AABR07060610.1, Bms1, Bop1, Bud23, Bysl, C1d, Csnk1d, Csnk1e, Dcaf13, Ddx21, Ddx47, Ddx49, Ddx52, Dhx37, Dis3, Emg1, ENSRNOG00000068086, Eri1, Exosc1, Exosc10, Exosc2, Exosc3, Exosc4, Exosc5,
Exosc6, Exosc7, Exosc8, Exosc9, Fau, Fbl, Fcf1, Ftsj3, Gnl3, Imp4, Isg20l2, Krr1, Las1l, LOC100910714, LOC102551819, LOC120093247, LOC120097744, LOC134480579, Ltv1, Mphosph10, Mphosph6, Mtrex, Nip7, Nob1, Noc4l,
Nol11, Nol6, Nol9, Nop14, Nop56, Nop58, Nucleolin, Pdcd11, Pelp1, Pes1, Pno1, Pwp2, Rcl1, Riok1, Riok2, Riok3, Rpl10, Rpl10a, Rpl10l, Rpl11, Rpl12, Rpl12-ps2, Rpl12l2, Rpl13, Rpl13a,
Rpl14, Rpl15, Rpl17, Rpl18, Rpl18a, Rpl19, Rpl22, Rpl22l1, Rpl23, Rpl23al1, Rpl24, Rpl26, Rpl27, Rpl27a, Rpl27al3, Rpl28, Rpl29, Rpl3, Rpl30, Rpl31, Rpl32, Rpl34, Rpl35, Rpl35al8, Rpl36a,
Rpl36al1, Rpl36l3, Rpl37, Rpl38, Rpl39, Rpl39l1, Rpl3l, Rpl4, Rpl5, Rpl6, Rpl7, Rpl7a, Rpl8, Rpl9, Rpl9l2, Rplp0, Rplp1, Rplp2, Rpp14, Rpp25, Rpp30, Rpp38, Rpp40, Rps10, Rps11,
Rps12l8, Rps13, Rps14, Rps15, Rps15a, Rps16, Rps17, Rps18, Rps19, Rps2, Rps20, Rps21, Rps23, Rps24, Rps25, Rps26, Rps26-ps13, Rps27, Rps27a, Rps27l, Rps28, Rps29, Rps3, Rps3a, Rps4x,
Rps4x-ps13, Rps5, Rps6, Rps7, Rps8, Rps9, Rpsa, Rrp36, Rrp7a, Rrp9, Senp3, Snu13, Tbl3, Tex10, Tsr1, Ubbl1, Utp11, Utp14a, Utp15, Utp18, Utp20, Utp25, Utp3, Utp4, Utp6,
Wdr12, Wdr18, Wdr3, Wdr36, Wdr43, Wdr46, Wdr75, Xrn2

Pathway: Major pathway of rRNA processing in the nucleolus and cytosol
Identifier: 10186625
